Curated Gene Ontology annotations of one organism
Evidence codes: ISS sequence or structural similarity

mitochondrial inner membrane (cellular component, GO:0005743)
- MT-CYB (Cytochrome b): located in, ISS

Organism: Python molurus
